Term: hair root
Species: Homo sapiens
Database: TISSUES (Jensen lab), knowledge channel; confidence from 1 to 5
Description: The enlarged basal part of a hair within the skin.
Identifier: BTO:0000555
Parent terms: part of hair
Aspect: BrendaTissueOBO

Genes annotated directly: confidence 4, UniProtKB-RC (55):
- KRTAP10-1 (keratin associated protein 10-1)
- KRTAP10-10 (keratin associated protein 10-10)
- KRTAP10-11 (keratin associated protein 10-11)
- KRTAP10-12 (keratin associated protein 10-12)
- KRTAP10-2 (keratin associated protein 10-2)
- KRTAP10-3 (keratin associated protein 10-3)
- KRTAP10-4 (keratin associated protein 10-4)
- KRTAP10-5 (keratin associated protein 10-5)
- KRTAP10-6 (keratin associated protein 10-6)
- KRTAP10-7 (keratin associated protein 10-7)
- KRTAP10-8 (keratin associated protein 10-8)
- KRTAP10-9 (keratin associated protein 10-9)
- KRTAP12-1 (keratin associated protein 12-1)
- KRTAP12-2 (keratin associated protein 12-2)
- KRTAP12-3 (keratin associated protein 12-3)
- KRTAP12-4 (keratin associated protein 12-4)
- KRTAP13-1 (keratin associated protein 13-1)
- KRTAP13-2 (keratin associated protein 13-2)
- KRTAP13-4 (keratin associated protein 13-4)
- KRTAP15-1 (keratin associated protein 15-1)
- KRTAP19-1 (keratin associated protein 19-1)
- KRTAP19-2 (keratin associated protein 19-2)
- KRTAP19-3 (keratin associated protein 19-3)
- KRTAP19-4 (keratin associated protein 19-4)
- KRTAP19-5 (keratin associated protein 19-5)
- KRTAP19-6 (keratin associated protein 19-6)
- KRTAP19-7 (keratin associated protein 19-7)
- KRTAP19-8 (keratin associated protein 19-8)
- KRTAP20-1 (keratin associated protein 20-1)
- KRTAP20-2 (keratin associated protein 20-2)
- KRTAP20-3 (keratin associated protein 20-3)
- KRTAP20-4 (keratin associated protein 20-4)
- KRTAP21-1 (keratin associated protein 21-1)
- KRTAP21-2 (keratin associated protein 21-2)
- KRTAP22-1 (keratin associated protein 22-1)
- KRTAP22-2 (keratin associated protein 22-2)
- KRTAP24-1 (keratin associated protein 24-1)
- KRTAP25-1 (keratin associated protein 25-1)
- KRTAP26-1 (keratin associated protein 26-1)
- KRTAP27-1 (keratin associated protein 27-1)
- KRTAP5-1 (keratin associated protein 5-1)
- KRTAP5-10 (keratin associated protein 5-10)
- KRTAP5-11 (keratin associated protein 5-11)
- KRTAP5-2 (keratin associated protein 5-2)
- KRTAP5-3 (keratin associated protein 5-3)
- KRTAP5-4 (keratin associated protein 5-4)
- KRTAP5-5 (keratin associated protein 5-5)
- KRTAP5-6 (keratin associated protein 5-6)
- KRTAP5-7 (keratin associated protein 5-7)
- KRTAP5-8 (keratin associated protein 5-8)
- KRTAP5-9 (keratin associated protein 5-9)
- KRTAP6-1 (keratin associated protein 6-1)
- KRTAP6-3 (keratin associated protein 6-3)
- KRTAP8-1 (keratin associated protein 8-1)
- TYRP1 (tyrosinase related protein 1)
